Organism: Drosophila melanogaster
Source: Gene Ontology annotations
Aspect: cellular component
Evidence codes: IEA electronic annotation; ISS sequence or structural similarity

Genes annotated directly (2):
- CG13623 (uncharacterized protein): part of, ISS; IEA
- MagR (Magnetic receptor): part of, ISS

GO term: mitochondrial [4Fe-4S] assembly complex
A protein complex capable of condensing two 2Fe-2S clusters into one 4Fe-4S center in mitochondria. In S. cerevisiae, it consists of Isa1 and Isa2. In humans it consists of ISCA1 and ISCA2. Additional proteins may be present.
Identifier: GO:0120510
Synonyms: ISA complex
Parent terms: is a mitochondrial protein-containing complex; is a iron-sulfur cluster assembly complex
